# autosomal recessive spinocerebellar ataxia 11

Organism: Xenopus laevis
Source: Alliance of Genome Resources disease annotations
Evidence codes: IEA electronic annotation

An autosomal recessive cerebellar ataxia that has material basis in homozygous mutation in the SYT14 gene on chromosome 1q32.

Associated genes (2):
- syt14.S (synaptotagmin 14 S homeolog): implicated via orthology, IEA based on SYT14 (Hsa)
- syt14.L (synaptotagmin 14 L homeolog): implicated via orthology, IEA based on SYT14 (Hsa)

Identifier: DOID:0080063
Synonyms: SCAR11; SYT14-RELATED CONDITION
Parent terms: is a autosomal recessive cerebellar ataxia
